Organism: Macaca mulatta
Source: Gene Ontology annotations
Aspect: biological process
Evidence codes: IBA biological aspect of ancestor; IEA electronic annotation; ISS sequence or structural similarity

Genes annotated directly (5):
- FCER1G (Fc epsilon receptor Ig): involved in, IEA
- FUNDC2 (FUN14 domain containing 2): involved in, ISS
- HRG (histidine rich glycoprotein): involved in, IBA
- SYK (spleen associated tyrosine kinase): involved in, IEA
- TEC (tec protein tyrosine kinase): involved in, IEA

Further genes annotated to more specific terms (33):
PLA2G4A, CTSG, PRKCQ, F11R, SH2B3, PDGFA, PDGFB, A0A5F7ZSB2, ALOX12, PRKCA, EMILIN2, GP9, SVEP1, APOE, PEAR1, PDPN, SELP, CD9, GP5, ADAMTS18, GP1BB, PRKCD, PDGFRA, PRKG1, C1QTNF1,
SERPINE2, ADGRG1, A0A5F7ZDX7, TLR4, LOC106992406, TMX1, MPIG6B, MMRN1

GO term: regulation of platelet activation
Any process that modulates the rate or frequency of platelet activation. Platelet activation is a series of progressive, overlapping events triggered by exposure of the platelets to subendothelial tissue.
Identifier: GO:0010543
Parent terms: is a regulation of cell activation
Regulates: regulates platelet activation
Child terms with annotated genes: negative regulation of platelet activation (14); positive regulation of platelet activation (8); regulation of platelet aggregation (22)
